Set: PMC3060339-emmm0003-0089-SD1.pdf-4-ENSG00000038382 TRIO
Species: Homo sapiens
Database: Enrichr library Rummagene kinases
Study: PMC3060339
Set type: gene sets mined from supplementary tables of open-access papers
Resource: https://rummagene.com/

Genes (22):
- DUSP1 (dual specificity phosphatase 1)
- UBE2B (ubiquitin conjugating enzyme E2 B)
- SPEF2 (sperm flagellar and cilia associated 2)
- NEURL1B (neuralized E3 ubiquitin protein ligase 1B)
- JARID2 (jumonji and AT-rich interaction domain containing 2)
- CDC42SE2 (CDC42 small effector 2)
- PIM1 (Pim-1 proto-oncogene, serine/threonine kinase)
- IL5 (interleukin 5)
- TCF7 (transcription factor 7)
- SLC44A4 (solute carrier family 44 member 4)
- RAPGEF6 (Rap guanine nucleotide exchange factor 6)
- RNF144B (ring finger protein 144B)
- CSF2 (colony stimulating factor 2)
- STK10 (serine/threonine kinase 10)
- KIF2A (kinesin family member 2A)
- RACK1 (receptor for activated C kinase 1)
- TRIO (trio Rho guanine nucleotide exchange factor)
- GNPDA1 (glucosamine-6-phosphate deaminase 1)
- DNAJC18 (DnaJ heat shock protein family (Hsp40) member C18)
- STING1 (stimulator of interferon response cGAMP interactor 1)
- IL7R (interleukin 7 receptor)
- GLRX (glutaredoxin)
